Gene list: NCIH520
Species: Homo sapiens
Database: Harmonizome dataset CCLE Cell Line Gene Mutation Profiles
Set type: cell line
Association: gene-cell line associations by mutation of gene in cell line
Measurement: gene mutation by hybrid capture sequencing

Genes (80):
- MAP3K7 (mitogen-activated protein kinase kinase kinase 7)
- IRAK3 (interleukin 1 receptor associated kinase 3)
- PIK3C2B (phosphatidylinositol-4-phosphate 3-kinase catalytic subunit type 2 beta)
- TRIM42 (tripartite motif containing 42)
- MLH1 (mutL homolog 1)
- DACH1 (dachshund family transcription factor 1)
- GRIA3 (glutamate ionotropic receptor AMPA type subunit 3)
- PDE4DIP (phosphodiesterase 4D interacting protein)
- EHBP1 (EH domain binding protein 1)
- KMT2C (lysine methyltransferase 2C)
- TP73 (tumor protein p73)
- RPS6KB1 (ribosomal protein S6 kinase B1)
- MDM4 (MDM4 regulator of p53)
- NEK3 (NIMA related kinase 3)
- CDH11 (cadherin 11)
- CHD9 (chromodomain helicase DNA binding protein 9)
- STK31 (serine/threonine kinase 31)
- RPS6KB2 (ribosomal protein S6 kinase B2)
- CDK11B (cyclin dependent kinase 11B)
- ADAM17 (ADAM metallopeptidase domain 17)
- MYO3A (myosin IIIA)
- ADAM28 (ADAM metallopeptidase domain 28)
- ETV1 (ETS variant transcription factor 1)
- NTRK3 (neurotrophic receptor tyrosine kinase 3)
- ACVR1B (activin A receptor type 1B)
- VPS13B (vacuolar protein sorting 13 homolog B)
- FN1 (fibronectin 1)
- PAXIP1 (PAX interacting protein 1)
- CLTCL1 (clathrin heavy chain like 1)
- RPGRIP1 (RPGR interacting protein 1)
- MAPK14 (mitogen-activated protein kinase 14)
- NPR1 (natriuretic peptide receptor 1)
- AMHR2 (anti-Mullerian hormone receptor type 2)
- MAP3K1 (mitogen-activated protein kinase kinase kinase 1)
- TMEM123 (transmembrane protein 123)
- GRIN2B (glutamate ionotropic receptor NMDA type subunit 2B)
- RUNX2 (RUNX family transcription factor 2)
- AKAP12 (A-kinase anchoring protein 12)
- PRKCG (protein kinase C gamma)
- GUCY2C (guanylate cyclase 2C)
- PI4KA (phosphatidylinositol 4-kinase alpha)
- VEGFC (vascular endothelial growth factor C)
- CNTN6 (contactin 6)
- GLYATL2 (glycine-N-acyltransferase like 2)
- SMC2 (structural maintenance of chromosomes 2)
- TPM4 (tropomyosin 4)
- LRP1B (LDL receptor related protein 1B)
- CDKN2A (cyclin dependent kinase inhibitor 2A)
- WNK1 (WNK lysine deficient protein kinase 1)
- NR1H2 (nuclear receptor subfamily 1 group H member 2)
- ITPR2 (inositol 1,4,5-trisphosphate receptor type 2)
- TP53 (tumor protein p53)
- ROCK2 (Rho associated coiled-coil containing protein kinase 2)
- DNAH8 (dynein axonemal heavy chain 8)
- ADGRG4 (adhesion G protein-coupled receptor G4)
- AFF3 (ALF transcription elongation factor 3)
- CARD11 (caspase recruitment domain family member 11)
- FLI1 (Fli-1 proto-oncogene, ETS transcription factor)
- TGFB2 (transforming growth factor beta 2)
- AKAP9 (A-kinase anchoring protein 9)
- AAK1 (AP2 associated kinase 1)
- PKN1 (protein kinase N1)
- CSMD3 (CUB and Sushi multiple domains 3)
- RIMS2 (regulating synaptic membrane exocytosis 2)
- MAPK4 (mitogen-activated protein kinase 4)
- CREBBP (CREB binding lysine acetyltransferase)
- RPS6KL1 (ribosomal protein S6 kinase like 1)
- CSNK1A1 (casein kinase 1 alpha 1)
- PAX3 (paired box 3)
- FLNC (filamin C)
- EPHA6 (EPH receptor A6)
- ILK (integrin linked kinase)
- MAF (MAF bZIP transcription factor)
- SSU72 (SSU72 homolog, RNA polymerase II CTD phosphatase)
- ZNF331 (zinc finger protein 331)
- ALPK2 (alpha kinase 2)
- PIK3C2G (phosphatidylinositol-4-phosphate 3-kinase catalytic subunit type 2 gamma)
- ATM (ATM serine/threonine kinase)
- PPP3R1 (protein phosphatase 3 regulatory subunit B, alpha)
- NCAM1 (neural cell adhesion molecule 1)
